Organism: Mus musculus (genes given as human orthologs)
Source: Harmonizome dataset MPO Gene-Phenotype Associations
Set type: phenotype
Association: gene-phenotype associations from phenotyping studies of knockout mice
Measurement: association by various assays depending on phenotype

Genes (149):
- ADAMTS1 (ADAM metallopeptidase with thrombospondin type 1 motif 1)
- NPNT (nephronectin)
- FRAS1 (Fraser extracellular matrix complex subunit 1)
- IGF2 (insulin like growth factor 2)
- FOXD1 (forkhead box D1)
- ALDH1A2 (aldehyde dehydrogenase 1 family member A2)
- MSTN (myostatin)
- FSTL1 (follistatin like 1)
- GRHPR (glyoxylate and hydroxypyruvate reductase)
- TRPV5 (transient receptor potential cation channel subfamily V member 5)
- XDH (xanthine dehydrogenase)
- OVOL1 (ovo like transcriptional repressor 1)
- ETV4 (ETS variant transcription factor 4)
- PSAP (prosaposin)
- MDM2 (MDM2 proto-oncogene)
- DEDD (death effector domain containing)
- REN (renin)
- DNAH5 (dynein axonemal heavy chain 5)
- COL4A3 (collagen type IV alpha 3 chain)
- G6PC1 (glucose-6-phosphatase catalytic subunit 1)
- DCN (decorin)
- KL (klotho)
- POU3F3 (POU class 3 homeobox 3)
- C1GALT1 (core 1 synthase, glycoprotein-N-acetylgalactosamine 3-beta-galactosyltransferase 1)
- RDH10 (retinol dehydrogenase 10)
- SULF2 (sulfatase 2)
- TFAP2B (transcription factor AP-2 beta)
- ATMIN (ATM interactor)
- PDS5A (PDS5 cohesin associated factor A)
- SALL1 (spalt like transcription factor 1)
- HSD17B2 (hydroxysteroid 17-beta dehydrogenase 2)
- WWTR1 (WW domain containing transcription regulator 1)
- SLC4A4 (solute carrier family 4 member 4)
- MEGF8 (multiple EGF like domains 8)
- GRIP1 (glutamate receptor interacting protein 1)
- MXI1 (MAX interactor 1, dimerization protein)
- SMAD3 (SMAD family member 3)
- RRM2B (ribonucleotide reductase regulatory TP53 inducible subunit M2B)
- GOLM1 (golgi membrane protein 1)
- LRRK2 (leucine rich repeat kinase 2)
- BAG6 (BAG cochaperone 6)
- SLC4A1 (solute carrier family 4 member 1 (Diego blood group))
- EIF3M (eukaryotic translation initiation factor 3 subunit M)
- KIF26B (kinesin family member 26B)
- ARID5B (AT-rich interaction domain 5B)
- PBX1 (PBX homeobox 1)
- DNASE1L2 (deoxyribonuclease 1 like 2)
- SLC14A2 (solute carrier family 14 member 2)
- CD1D (CD1d molecule)
- IGFBP2 (insulin like growth factor binding protein 2)
- TSC22D1 (TSC22 domain family member 1)
- ITGA8 (integrin subunit alpha 8)
- NFAT5 (nuclear factor of activated T cells 5)
- GPC3 (glypican 3)
- FOXC2 (forkhead box C2)
- NOTCH2 (notch receptor 2)
- HOXA13 (homeobox A13)
- GATA2 (GATA binding protein 2)
- FZD4 (frizzled class receptor 4)
- AQP2 (aquaporin 2)
- CRIM1 (cysteine rich transmembrane BMP regulator 1)
- FOXD2 (forkhead box D2)
- AGTR2 (angiotensin II receptor type 2)
- IGF2BP1 (insulin like growth factor 2 mRNA binding protein 1)
- PTGS2 (prostaglandin-endoperoxide synthase 2)
- GREM1 (gremlin 1, DAN family BMP antagonist)
- ABCA7 (ATP binding cassette subfamily A member 7)
- HELLS (helicase, lymphoid specific)
- LAMA5 (laminin subunit alpha 5)
- SLC2A9 (solute carrier family 2 member 9)
- DKC1 (dyskerin pseudouridine synthase 1)
- MGP (matrix Gla protein)
- SALL4 (spalt like transcription factor 4)
- PAX2 (paired box 2)
- TNS2 (tensin 2)
- DLG1 (discs large MAGUK scaffold protein 1)
- AGT (angiotensinogen)
- SIX1 (SIX homeobox 1)
- TIPARP (TCDD inducible poly(ADP-ribose) polymerase)
- UOX (urate oxidase (pseudogene))
- SIX2 (SIX homeobox 2)
- WNT4 (Wnt family member 4)
- LIN7C (lin-7 cell polarity scaffold C)
- KCNQ1OT1 (KCNQ1 opposite strand/antisense transcript 1)
- KISS1R (KISS1 receptor)
- TCF21 (transcription factor 21)
- WNT11 (Wnt family member 11)
- RET (ret proto-oncogene)
- FGF10 (fibroblast growth factor 10)
- ACVR2B (activin A receptor type 2B)
- EMX2 (empty spiracles homeobox 2)
- GDF11 (growth differentiation factor 11)
- ACTN4 (actinin alpha 4)
- SGPL1 (sphingosine-1-phosphate lyase 1)
- AGA (aspartylglucosaminidase)
- FAT4 (FAT atypical cadherin 4)
- SLIT3 (slit guidance ligand 3)
- FGF7 (fibroblast growth factor 7)
- CXCR2 (C-X-C motif chemokine receptor 2)
- GFRA1 (GDNF family receptor alpha 1)
- HSPA4L (heat shock protein family A (Hsp70) member 4 like)
- PIK3C2A (phosphatidylinositol-4-phosphate 3-kinase catalytic subunit type 2 alpha)
- COL4A4 (collagen type IV alpha 4 chain)
- VEGFA (vascular endothelial growth factor A)
- TP53 (tumor protein p53)
- PTK7 (protein tyrosine kinase 7 (inactive))
- G0S2 (G0/G1 switch 2)
- VAMP8 (vesicle associated membrane protein 8)
- MMP14 (matrix metallopeptidase 14)
- EYA1 (EYA transcriptional coactivator and phosphatase 1)
- GLIS2 (GLIS family zinc finger 2)
- ILK (integrin linked kinase)
- KISS1 (KiSS-1 metastasis suppressor)
- PDSS2 (decaprenyl diphosphate synthase subunit 2)
- CD151 (CD151 molecule (Raph blood group))
- PTGIS (prostaglandin I2 synthase)
- GHR (growth hormone receptor)
- PDGFB (platelet derived growth factor subunit B)
- ACE (angiotensin I converting enzyme)
- HSPA5 (heat shock protein family A (Hsp70) member 5)
- APRT (adenine phosphoribosyltransferase)
- EFEMP1 (EGF-like fibulin extracellular matrix protein 1)
- CHST14 (carbohydrate sulfotransferase 14)
- CXCL14 (C-X-C motif chemokine ligand 14)
- WNT9B (Wnt family member 9B)
- LGR4 (leucine rich repeat containing G protein-coupled receptor 4)
- WT1 (WT1 transcription factor)
- ATP7A (ATPase copper transporting alpha)
- LGMN (legumain)
- MYCN (MYCN proto-oncogene, bHLH transcription factor)
- GDNF (glial cell derived neurotrophic factor)
- ARHGAP1 (Rho GTPase activating protein 1)
- LMX1B (LIM homeobox transcription factor 1 beta)
- BCL2 (BCL2 apoptosis regulator)
- BMP7 (bone morphogenetic protein 7)
- DCHS1 (dachsous cadherin-related 1)
- FGFR2 (fibroblast growth factor receptor 2)
- BMPER (BMP binding endothelial regulator)
- BMAL1 (basic helix-loop-helix ARNT like 1)
- COL4A5 (collagen type IV alpha 5 chain)
- POR (cytochrome p450 oxidoreductase)
- SLC3A1 (solute carrier family 3 member 1)
- SIK3 (SIK family kinase 3)
- NOS3 (nitric oxide synthase 3)
- PREP (prolyl endopeptidase)
- ITGA3 (integrin subunit alpha 3)
- BMP4 (bone morphogenetic protein 4)
- TFCP2L1 (transcription factor CP2 like 1)
- TKT (transketolase)

Set: small kidney
reduced physical bulk one or both of the organs responsible for urine secretion (Mammalian Phenotype Ontology, MP_0002989)
Link: http://www.informatics.jax.org/searches/Phat.cgi?id=MP:0002989
